Organism: Schizosaccharomyces pombe
Source: PomBase single-locus phenotype annotations

Genes whose perturbation gives this phenotype (5):
- myo52 (myosin type V): myo52delta (deletion, cell growth assay) PMID:11112691
- rae1 (nucleoporin Rae1): rae1-1 (amino_acid_mutation, Not assayed or wild type, microscopy) PMID:7706287
- rgf1 (RhoGEF family guanine nucleotide exchange factor Rgf1): rgf1delta (deletion, microscopy) PMID:39509469
- skb15 (p21-activated protein kinase inhibitor Skb15): skb15+ (wild_type, Overexpression, microscopy) PMID:11389855
- ssp1 (calcium/calmodulin-dependent (CaMKK) protein kinase Ssp1): ssp1+ (wild_type, Overexpression, microscopy) PMID:7628434

Further genes annotated to more specific terms (80):
- rga2 (putative Rho-type GTPase-activating protein Rga2)
- alg6 (glucosyltransferase Alg6)
- cdc12 (cytokinetic formin Cdc12)
- nrf1 (vacuolar transporter chaperone (VTC) complex, GTPase regulator subunit Nrf1)
- rng2 (IQ motif containing GTPase activating protein)
- trs120 (TRAPP complex subunit Trs120)
- pxl1 (paxillin-like protein Pxl1)
- adf1 (cofilin)
- rng8 (protein Rng8)
- dma1 (mitotic spindle checkpoint ubiquitin ligase Dma1)
- arp3 (ARP2/3 actin-organizing complex actin-related protein subunit Arp3)
- mto1 (gamma tubulin complex linker Mto1)
- hob1 (BAR adaptor protein Hob1)
- lac1 (sphingosine N-acyltransferase Lac1)
- wsp1 (actin assembly factor)
- orb6 (serine/threonine protein kinase Orb6)
- myp2 (Myo3-like myosin II heavy chain myp2)
- pkd2 (plasma membrane TRP-like calcium ion channel Pkd2)
- rlc1 (myosin II regulatory light chain Rlc1)
- for3 (formin For3)
- pom2 (DYRK family protein kinase Pom2)
- fim1 (fimbrin)
- imp2 (F-BAR domain protein Imp2)
- act1 (actin)
- art1 (arrestin-related substrate adaptor for RhoGEF, Art1)
- dip1 (endocytosis protein Dip1)
- chs2 (chitin synthase-like protein 2)
- arp42 (SWI/SNF and RSC complex subunit Arp42)
- nak1 (PAK-like kinase Nak1)
- sid1 (PAK-like GC kinase Sid1)
- aip1 (actin cortical patch component Aip1)
- pdk1 (serine/threonine protein kinase Ppk21/Pdk1)
- spc2 (signal peptidase subunit Spc2)
- cdc4 (myosin II light chain cdc4)
- sid2 (serine/threonine protein kinase (NDR family) Sid2)
- mid1 (anillin-related medial ring protein Mid1)
- apl3 (AP-2 adaptor complex subunit Alp3)
- erd1 (EXS domain-containing protein)
- yam8 (plasma membrane stretch-activated calcium ion channel Yam8)
- wis1 (mitogen-activated protein kinase kinase Wis1)
- byr4 (two-component GAP Byr4)
- chr4 (SEL1/TPR repeat protein1, 3-beta-glucan synthase regulatory factor Chf3/Chr4)
- plo1 (Polo kinase Plo1)
- acp2 (F-actin-capping protein beta subunit acp2)
- ppc89 (protein Ppc89)
- its3 (1-phosphatidylinositol-4-phosphate 5-kinase)
- tea1 (cell end marker Tea1)
- cdc15 (F-BAR domain protein Cdc15)
- cdc16 (two-component GAP Cdc16)
- dad5 (DASH complex subunit Dad5)
- nop52 (Nop52 family nucleolar protein)
- sec3 (exocyst complex subunit Sec3)
- gmf1 (actin regulatory protein gmf1)
- myo2 (myosin II heavy chain myo2)
- cap1 (adenylyl cyclase-associated protein Cap1)
- pom1 (DYRK family cell polarity protein kinase Pom1)
- myo1 (myosin I myo1)
- myo51 (myosin type V)
- rng3 (UCS-domain protein Rng3)
- stc1 (CLRC complex-Argonaute linker protein Stc1)
- mpg1 (mannose-1-phosphate guanyltransferase Mpg1)
- bgs1 (primary septum and spore wall linear 1,3-beta-glucan synthase catalytic subunit Bgs1)
- emc6 (protein Emc6)
- ubr1 (N-end-recognizing protein, UBR ubiquitin-protein ligase E3 Ubr1)
- hos2 (class 1 histone deacetylase Hos2)
- bzz1 (diacylglycerol-binding protein Bzz1)
- fic1 (contractile ring-membrane anchor Fic1)
- end4 (clathrin adaptor End4)
- meu29 (protein meu29)
- acp1 (F-actin-capping protein alpha subunit)
- erg25 (C-4 methylsterol oxidase)
- mad2 (mitotic spindle checkpoint protein Mad2)
- clp1 (Cdc14 family protein phosphatase Clp1)
- cdc3 (profilin)
- sts5 (Dis3L2-like 3'-5'-exoribonuclease)
- cdc8 (tropomyosin)
- naa25 (NatB N-acetyltransferase complex regulatory subunit Naa25)
- pps1 (CDP-diacylglycerol-serine O-phosphatidyltransferase Pps1)
- ain1 (alpha-actinin)
- med6 (mediator complex subunit Med6)

Phenotype: abnormal actin cytoskeleton organization during vegetative growth
A cellular process phenotype observed in the vegetative growth phase of the life cycle in which actin cytoskeleton organization is abnormal.
Identifier: FYPO:0000801
Synonyms: abnormal actin cytoskeleton organisation during vegetative growth
Parent terms: is a abnormal cytoskeleton organization during vegetative growth; is a abnormal actin cytoskeleton organization
Child terms with annotated genes: abnormal actomyosin contractile ring assembly (31); abnormal actin cortical patch localization during vegetative growth (37); abnormal establishment or maintenance of actin cytoskeleton polarity during vegetative growth (2); abnormal actomyosin contractile ring myosin filament organization (2); abnormal actin filament organization during vegetative growth (20); abnormal actin cortical patch organization (5); abnormal actin cable organization (6); abnormal actomyosin contractile ring disassembly (11); abnormal actomyosin contractile ring organization (19); abnormal actin filament bundle organization (1); abnormal actin filament bundle assembly (2); abnormal actomyosin contractile ring maturation (1)
